Gene set: negative regulation of neuron apoptotic process
Species: Homo sapiens
Database: Harmonizome dataset GO Biological Process Annotations 2023
Description: Any process that stops, prevents, or reduces the frequency, rate or extent of cell death by apoptotic process in neurons. (Gene Ontology, GO_0043524)
Link: http://amigo.geneontology.org/amigo/term/GO_0043524
Set type: biological process
Association: gene-biological process associations from curated gene annotations
Measurement: association by literature curation

Genes (75):
ADAM8 AGAP2 APOE BCL2 BDNF CCL2 CITED1 CLCF1 CLN3 CLU CNTF CNTFR CPEB4 CRLF1 CX3CL1 CX3CR1 ERBB3 F2R FGF20 FOXB1 FOXQ1 FZD9 GDNF GPRASP3 GRN
HIF1A IL27RA IL6ST ISL1 KDM2B KIF14 LGMN LIG4 MAG MDK MEF2C MSH2 MT3 NAIP NDNF NFATC4 NGF NONO NRBP2 NTF3 NTF4 NTRK1 NTRK2 PARK7 PINK1
PLA2G3 POU4F1 PPARGC1A PPT1 PRKCG PRKCI PRKN PTK2B PTPRZ1 RASA1 RETREG1 SEMA3E SET SIX1 SIX4 SNX6 SOD1 SOD2 TGFB3 TOX3 TYRO3 UNC5B VSTM2L WFS1 ZPR1
